BRAIN CELL LINE
Homo sapiens, Enrichr library TISSUES Curated 2025

Set type: genes or proteins expressed in a tissue or cell type
Resource: https://tissues.jensenlab.org/Search

Genes (212):
SOAT2, MAPT, TTR, EEA1, PSMA1, GRB2, PFN2, ATP5F1B, PPIA, ST13, UQCRC1, TMOD2, HNRNPA2B1, UBXN1, HNRNPA1, HNRNPK, ITPA, VPS72, ENO2, POTEF, SGTA, PGLS, LMNB2, ATP5PD, PRDX2,
PDXP, EGFLAM, NEFM, CALM1, CRMP1, HNRNPH1, UBC, NACA, FABP7, UBQLN1, SNCA, SCRN1, KRT1, TUBA1B, ETFA, CBX1, SRSF1, SRR, LGALS1, FGB, FSCN1, FABP5, PCBP1, NONO, NDRG1,
SRI, HBG1, PPIB, EZR, PHB1, TUBA1A, DBN1, RPS27A, BLVRB, ATIC, DDAH2, GNB1, ATP5F1A, COL1A1, LOC112694756, ARHGDIA, HSP90AA1, UBB, PSMC3, PCMT1, CHMP4B, VCP, GAPDH, SEPTIN5, PRDX1,
VDAC1, CKB, TUBB, ACO2, STMN2, HSPA5, APOA1, PPA1, PAFAH1B3, DYNLRB1, OXCT1, PA2G4, GLRX3, HSPA1B, TPT1, FABP3, SNCB, GALK1, GRIPAP1, HSPA9, ARPC5L, CALM3, PGAM4, VIM, FUBP3,
SOAT1, PTMS, ERC1, PSMC2, HEBP2, EEF1B2, HBG2, P4HB, HNRNPDL, EFHD2, PCNA, DPYSL2, STMN1, TPI1, RBM4B, GSTP1, PSMB7, FUS, UCHL1, PRDX3, CDC42, SEC13, CCT2, GLOD4, RUVBL1,
RABEP1, UBA52, SPTAN1, PEBP1, RPLP0, NDUFS1, PHGDH, STIP1, LMNB1, IDH1, ECH1, HSPA4, CCT5, NME1, HSPA1A, FBF1, HSPD1, CALR, IRGQ, FUBP1, SFPQ, TPM4, TUBB2B, TAGLN3, HNRNPA3,
ERH, IMMT, CNRIP1, SHTN1, ARF1, COL6A1, CAPZA2, VDAC2, NCAPG, DDAH1, INA, DPYSL3, CRYM, ECHS1, HNRNPH3, HNRNPH2, PSMA6, TXN2, SOD1, EIF5AL1, HDHD2, IDH3A, CNN3, ENO1, DPYSL5,
PRNP, HNRNPL, HSPH1, CLIP2, FAM50A, TF, UBE2N, SEPHS1, YWHAZ, AK1, CBX5, PRDX4, RHOB, SEPTIN11, NSFL1C, KHSRP, RPSA, DCTN2, PEA15, PDIA3, CALM2, TUBB2A, TUBB3, PARK7, PPP3R1,
HNRNPC, CERCAM, PRDX5, VCL, HYOU1, NEFL, PCBP2, MAP1B, PGK1, YWHAG, HSPA8, GFAP
